# OTP (orthopedia homeobox)

Organism: Homo sapiens
Source: ChEA3 tissue library, hematopoietic
Content: genes co-expressed with the factor in samples of this tissue

Co-expressed genes (300):
IGKV2D-14 CTB-70D19.1 VN1R93P C1QTNF8 GTF2IP6 SETP21 NXF5 GTF2IP2 RP11-631M21.7 GDI2P2 RBM45 RP13-580B18.2 IGKV2-23 GTF2IP22 CHST15 OR2AQ1P ANKRD10 PCYT1A QRSL1 NMRK1 RP11-374M1.11 RP11-403N16.5 PARP11 UTRN MRPL35P3
ANO10 CLEC2D SETP10 GTF2IP3 TVP23BP1 PHETA2 ELF2 TRIM32 CHRDL1 TMED5 ORC4 GNAI3 RP11-567O18.1 POTEA SMAD1 MICAL3 INTS6 TPD52 RP11-123C21.1 LAMP1 SLC38A2 ZNF709 CTC-260E6.2 OR51F2 RP11-75L1.2
RNF19B LRRC8B ELP5 CTD-2122P11.1 AP000705.8 PCMTD2 ABCG2 TRAPPC2B DGKI RDH8 RLIMP1 DUX4L28 ZNF311 FAM107B CASC3 AC007387.2 PIAS3 TOX UNC79 EFHC1 RP11-458F8.1 BTF3L4 NGLY1 ASF1A USF1
DUSP22 RP11-351I24.3 PITPNB UPF2 SCAMP1 SERPINI1 CNTNAP4 RP11-533F5.2 ZNF821 SLC12A4 WBP11 RP5-1022E24.6 DNAJB11 RPL5P10 E2F5 PUM2 PAXBP1 MRPS31 ZC3H6 TUBG1P FBXO31 ATP9B ZBTB35 INTS6P1 ACTL11P
AP5M1 IRAG1 NPB GABPB1 RP11-305B6.1 DNM1L RELCH PTPN21 VRK1 ADH5 MYO18B EPN3 HTR2B ZHX2 MAP3K4 SIGLEC9 PHIP SLC17A4 REPIN1 GABPB2 LUC7L2 GUCY1B2 CYP2AB1P ARHGAP40 BMS1P15
RP11-777B9.4 PABPC1P11 FANCF CCDC174 GNG10 TBXA2R CASZ1 MC2R MKNK1 BRINP3 UBE3A SLC39A9 FAM3C2P ZNF860 RPRD2 SNRK BMPR1B PKD2 RP11-359H3.1 PLEKHG6 CNOT6 TRAF4 BDKRB1 DHTKD1 NPY
GRM4 MAP3K10 LMO7 GPR32 POLE2 AAK1 MSH2 TRAPPC6A ANO8 YTHDC1 HMHB1 FBXO46 FRMD4A GXYLT1P5 SLC25A18 SACK1E CHCHD2P9 RP11-848P1.9 PLSCR1 DDHD2 ZNF74 NOXRED1 WNT4 GPSM1 KLHL30
PIP5K1A RP11-2H8.4 LRRC7 XAGE5 UFD1 HAAO ARGFXP1 SIRAL2 BCORP1 UBE2V2P2 LONP2 DMBT1L1 BUB3 RASA4CP AOX3P KRT15 SORBS2 SELENOT NTNG1 RGS13 DIPK2A KPNA6 CWF19L1 SLC12A5 ATP6V0A1
RP11-9J18.1 NAGLU APOBEC3F TGM5 CTD-2651B20.4 IGLCOR22-2 RP11-64K12.1 RGS14 RP11-611O2.3 ZNF286A TXNP5 SEC14L6 HSPD1P6 GANC RP11-404P21.8 HERC4 PCNP AGAP6 ZNF725P DAPL1 SKP1 EXOC1 ELK3 PHAX F8A1
NOL9 IGHVII-28-2 ADCYAP1R1 ZNF485 MTCYBP14 BMP8A SKIC2 ZNF800 TIMM17A GTF2IP11 HSP90AB7P KCNE1 ZNF644 ZNF425 MC5R NUMBL SNX31 MED13 BARD1 FKBP3 BORCS7-ASMT GALC CTD-2538A21.1 SUMO2P19 HMGCS1
ACACA RARS1P1 NAA50 MATN1 IMPG2 LL22NC03-80A10.6 DSTNP2 MTCO1P15 CASQ2 CTTNBP2NL ZKSCAN7 SV2C ADK ZNF652 ZAN IQCN CEP89 GAN MPPED2 PRODH PNPLA8 KCNK10 POM121L9P GAB1 RWDD1
AF196972.3 ZNF91 TTLL2 RGS17 RABEP2 ZNF542P RPL7L1P1 MRPS18A GTF2A1 SURF1 PCED1A DENND1B LIPC TMEM167A RNF152 SBDSP1 FRMPD3 DNAH14 RPLP0P2 RP11-941H19.1 PKIG METTL2A PRMT7 C1QTNF2 PDZK1
